KLF6 (KLF transcription factor 6) (part 3 of 4)
Homo sapiens, TFLink, small- and large-scale evidence

Targets, continued:
ZNF561, ZFR, BMI1, RELL2, KTI12, INPP4B, NCOA3, PPP2R3C, TTC39A, ISLR2, TGFB2, CERS5, COQ6, DCTN4, PXDC1, EREG, TNNI3K, MDH1, THAP2, TAFA2, YIPF6, FUNDC2, USP35, NCEH1, PSD,
DIMT1, H2BC9, SIAH2, MET, LSR, NBPF12, PNPLA6, CATSPERG, HPR, ALG2, CDC25A, IGHMBP2, TCEANC, ELMOD3, CDC123, RAB4A, LIMK2, RPS27, TASOR, CAPZB, TMEM200B, LAMA3, KPNA6, ILF3, DMGDH,
BTD, PANK1, EPN3, AK8, SF3A2, PIGN, ABHD1, ZYG11A, TXNL4A, SELENOH, MATN1, RTF1, H2BC17, SVOP, HMGN1, LRIG2, SAXO5, YIPF7, PLEKHA4, TAF1D, PPP3CC, MIIP, ZBTB2, HOXB3, MPDU1,
UBE2M, RAB2A, FOXRED1, ORM2, SETD5, TET3, LDAH, CYCS, CGB5, GTF2A1, CHCHD1, HIBCH, NDUFS3, LRFN3, MRM3, TRAPPC11, RNF25, CIMIP6, C1orf232, PEAR1, EFTUD2, C11orf52, CFLAR, CASP6, RBBP9,
AXIN1, CPNE7, KLF2, ZNF572, PMF1, FGF11, GATD1, CAPN12, ARHGAP19, TM9SF3, NPC1, ANO6, GARIN5A, CDYL, TM4SF4, CNOT11, ITPRID2, ATP11B, RSRC2, TIMM13, RWDD2B, PIKFYVE, OSBP, DNAAF9, ZNF385A,
ISG20, SLC39A6, RCN1, C3, MRPS26, RFXAP, BTG2, CXCL3, CHML, UBE2D4, TRMT6, RPS4Y1, RGPD8, MRTFB, IFIH1, MORC4, CCSER2, LETMD1, TMPO, PDE9A, RPS21, LIMA1, THAP5, ZMYM1, RGS17,
SACK1A, LDLRAD4, RNF32, LDHA, ZNF528, MPG, TCF12, BCAP31, TOX2, GRIA2, SRPK2, ABCD3, H1-4, DOK1, ZNRD2, POF1B, BICDL2, IGSF8, CALCOCO2, MAPK1IP1L, SNTB1, TCTN1, BCL11A, TMEM126B, DPYD,
CCDC47, MYO7A, CDK6, RPS6KA2, SLC27A1, PEAK3, RBM7, NOXO1, ITPR3, CA13, WASHC2A, MLIP, GPR39, GOLGA2, CHERP, UBE2V2, ECH1, ATP6V1E1, FBXO33, PDGFA, ROPN1L, AUH, C1orf216, EXOSC2, PTGFRN,
HIGD2A, COL9A2, DGAT2, ELMO3, NAPG, IRAK1, RIC8B, EPHX2, PHF8, NRN1, ZBTB3, GPC1, DNAJB6, SNAPC1, RAB35, EPN1, EXOC3L4, RCC1L, SPRED1, RPS14, MTPN, EIF3D, ZNF320, CDHR3, HMGCS1,
RGCC, OSMR, IFI16, GCH1, ARL6IP5, CEMIP, PSMD5, ZNF333, ATP1A1, SNRNP27, DENND6B, B4GALT3, DXO, RAET1L, POU6F1, SRCAP, MPV17L, METTL14, EZH1, INIP, NAT14, NSUN6, CPSF3, NTRK1, MARCHF5,
DUSP19, KANTR, C1orf21, SCLY, PIP4K2B, ANTXRL, SLCO3A1, LCMT2, OR6J1, ZCCHC8, IFT57, SAT1, ZNF544, ELOA, SCRN1, NRAS, EDN1, ZFAND6, FKBP7, ZNF823, IKBKB, NCOA6, NXNL2, FLNA, POC5,
TBC1D23, ADGRF2P, CORO1C, IL6R, ACSL6, CLSPN, UBQLN2, SPATA6L, TPRKB, WDR35, SOCS4, SLC3A2, EEF1A1, NUP50, KHDC4, PGAM1, PRKRA, RPS28, ELL3, ADGRL3, AP3D1, TMEM169, DPP7, APOO, NIT2,
PLXNB1, TMCO6, STXBP2, DHX33, ATG4C, OAS1, SCRIB, KRT7, TRABD2B, SYNGAP1, SP8, MIEF2, PCLO, SYF2, INPP5F, TRDJ1, SAMD13, CTSB, JPT1, PRSS22, GSX1, RPP38, C2CD2, NKIRAS1, TWF2,
ITGB1BP1, KRTAP5-7, ATG5, ZNF233, CYP20A1, ALKBH5, TRIM17, GPR176, SPRY4, SLC39A13, INO80, GNAI3, VASP, TMEM39A, DECR1, OVGP1, PURA, OLFM1, VCF2, ATXN7L3B, WWC3, RANBP9, TSEN54, PTPRF, ARF4,
BACE1, ITGB2, BCO2, NCAPG, KMT5A, ISCA1, NDUFA7, LEMD3, TTC7A, KIF1B, TSPAN9, RPGR, ATP9B, SUPT3H, BBC3, JADE2, KRT12, CORO7, MAFG, MRPS30, RFX1, BTN3A1, R3HDM4, TPP1, CEP55,
RICTOR, AIMP1, EME1, ASXL1, GLTPD2, SEPHS1, PHOSPHO1, SPAST, SYAP1, MORN1, GARNL3, SPARC, PACRG, RABL6, C18orf21, GOLPH3, KLF16, NQO2, FKBP3, LEMD2, ATG14, BRD3, KIF23, SERINC4, NME6,
MED22, PPP1R12A, GPD1L, UBE2W, UGGT1, GEMIN7, DNTTIP1, CLDN14, QKI, ELMOD2, RNF125, AGMAT, HRAS, AK2, MIEN1, UBXN4, S100A11, INPP5B, MCTS1, DHX40, NDUFA12, ST13, CEP70, GJC1, CT62,
SSU72, POLDIP2, POGLUT1, STEAP1, KRTAP2-3, NUDT5, TCP11L2, RNASEH2B, STX3, ACACB, CCDC8, CBR3, CSE1L, BCAT2, EVPL, GEMIN6, TM7SF2, MMP7, RDH5, PEX39, PTMS, PLAG1, CIT, ADHFE1, KHDRBS3,
SULT1A2, RABEP1, ICMT, GCFC2, TIGD4, COX5B, ZNF382, TRAPPC8, ARHGAP17, UBL7, MTREX, SMOX, SETD3, SS18L2, TCERG1, MRPL54, U2AF1L4, MYC, ESCO2, MMP14, ISM1, TERF1, MICOS10, SLC25A15, DHX15,
ZNF7, CPT1C, POLR3C, MBLAC1, STOX1, IVNS1ABP, OGFOD1, SNAPIN, PPA1, FAM133B, DDIT4, KIF15, B3GALNT1, NXF1, TAF3, BSX, KPTN, C11orf71, TFF1, JKAMP, AJAP1, MRPL11, SH3KBP1, SMIM19, SOS2,
TRIM50, C5orf34, TXLNA, PSEN1, CASZ1, GPR150, SEMA3A, MEX3B, CLUL1, JRKL, C8A, VEZF1, SKIC8, BDNF, TMEM115, KLF10, NUDT16, C2orf92, XPO4, CHAC1, IRAK4, TRPM7, TRBJ2-2, KCNQ2, RPS11,
SGK3, ACAP1, NPR1, PATL1, ZC3HC1, EIF4E, PRMT2, ADGRG6, KANK1, NAP1L4, USB1, GNL3L, ADAM22, TBCC, SLC45A4, MED15, SAR1A, MAP3K15, CRIP2, SQLE, MED11, NOL9, PNPT1, AGTRAP, KLHL21,
SLF2, ZNF768, CCDC83, SYT4, RER1, RRP7A, FADS3, TOMM34, DHPS, CEP78, ARMCX3, ELOB, GRAMD1A, UGGT2, RIF1, ACAD10, RAB15, CCDC78, ANKRD50, ACADL, LRMDA, POLR1E, TENT4B, C11orf16, PHC2,
PCGF5, CENPI, FAM174B, NHLRC2, PAXIP1, FYTTD1, NOP16, PYCR2, MCAM, NAMPT, FGF19, NSMAF, LOC402624, DDHD1, NPHS1, MAP3K7CL, IDUA, MGAT1, CAPS, CFAP300, C19orf12, RANBP2, TMEM253, MRPS25, LAMB3,
PPME1, SNTA1, CCDC163, WDR90, DEPTOR, PERM1, AAR2, TAF8, TAF2, ARFGEF1, SPHK1, SLC39A14, NLRX1, LOC100505841, WHAMM, ARL6IP6, IL10RA, PACC1, FICD, C9orf72, ERVMER34-1, FBXW7, WDR73, ARFIP1, PSMC5,
TOGARAM2, ZNF622, CD72, SETD4, MKRN2OS, CDH1, WIPF2, CCNO, TNFAIP3, TCIM, SP3, PNRC2, SIAE, UBAP2, NPTXR, CUL3, PRPSAP1, CCDC137, TCEA2, SRSF4, ST3GAL2, IDI1, SNX14, PRKAB1, HAPSTR1,
IMMT, RAB7A, CBLB, MDFIC, TSPAN10, ATP8B3, DGCR2, KLHL36, TPRA1, SEL1L3, RTTN, SIL1, RRM2, INTS10, RPL7, IGBP1, LOC645967, SLC66A3, RAB11FIP1, HAVCR1, TMEM67, HOXD1, ABHD14B, RPL9, SRXN1,
TMUB1, CTDNEP1, TNFRSF21, MSANTD2, TRAPPC3, RHBG, ELAPOR1, CLN3, PHLDA1, MYO9B, RAVER1, CD79B, UBE2Z, LNPEP, PRADC1, HLA-A, HNRNPK, MAVS, EFCAB11, TLCD5, SMAD7, SGTB, GALNT11, UROD, LETM2,
OSBPL1A, DBNDD1, CCDC24, KREMEN1, RXFP1, MRPL40, PRMT5, TTLL5, ORMDL1, NCOA5, SERPINF1, POM121L2, CBL, SLC25A43, ZBTB9, EXOSC8, ACTL6B, KDM4A, MMAA, LGALS8, PIK3R3, DMAP1, PEDS1, SPEN, TMC6,
HDAC6, SBDS, PITPNB, DTHD1, ARID1B, DMTN, CARD14, NUFIP1, TUFM, CYP4V2, STPG4, GLA, CCDC169, NDUFA10, MPZL1, TENT4A, NIPSNAP3A, HAGH, B3GAT3, RNF182, ZNF740, EIF2A, MALSU1, ZSCAN31, ACAP2,
ZBTB32, NREP, C1orf35, SVIP, TPT1, ASB5, ETV2, CSNK1G2, ADIPOR2, FANCB, LIMD2, VPS50, MYO18B, RPS9, HOXB9, TMEM160, CARMIL2, NFIL3, H2AC25, MCAT, PAK1, MAPT, THEM4, OTUD7B, COL8A2,
LAMTOR1, PPIC, ACTR2, TM4SF1, WDR19, IFNAR1, BLCAP, ATG4D, ANKS1A, TRMT5, ARHGAP29, SLC25A25, KSR1, UBASH3B, ZNF511, MIS18BP1, TPST2, RPL38, TSKU, EIF4EBP3, PARPBP, HOXA6, AKAP3, LIAS, TLE3,
RAB30, HNRNPU, NSMF, PDXDC1, SORBS2, KLF14, UBE2C, SENP1, CMC2, MATCAP2, ZSCAN12, EIF1B, ACTRT3, CDK5RAP3, PPCDC, MCTP1, SLC35B4, SERHL2, INTS4, TRMT10A, FRMD6, TXNDC12, HMGB2, SH2B1, PSMD9,
PET117, USP51, NDUFA2, HADHA, ZNF182, TMEM163, S100A6, TLL1, DGAT1, PBXIP1, DPY30, MYH10, HNRNPUL2-BSCL2, RAB11B, GON4L, TMEM11, CCDC66, MIS12, VIPAS39, TRAF3IP2, ACAD9, DTNA, ATR, DNAJB5, THNSL1,
YWHAB, SPAG9, ANAPC7, MBP, CHI3L2, EPCAM, FAM53A, NCBP2, RAB11FIP2, SLC47A1, TEX38, WRNIP1, URI1, KAT2A, SOWAHB, ACSL3, MED30, VCL, ANXA2R, TCN2, USP46, SLC25A22, C15orf40, SIRPA, FER,
LAMA5, DYM, HAUS5, ATG13, TOPORS, TBC1D7, SNRNP70, TXN, IQCC, ADPGK, RRN3, CASKIN2, CENPH, ZNF285, BSND, OPA3, ZNF362, TTC14, DNAJC13, HDHD3, ATF3, SAXO6, CRNKL1, ZKSCAN2, LRP11,
CDK11A, F11R, CPA6, GATAD2B, SNRPN, RBIS, CFAP418, DAZAP1, CYSRT1, GNG4, ACTN4, SNX15, ZNF438, PHF20L1, RPS20, MFF, CHST12, TATDN3, CYGB, SCIN, MARK4, PLEKHB2, IFI27, IL17D, SLMAP,
SARM1, FLVCR2, CFAP58, CDK20, VTI1A, DNASE2, PVR, NMI, CIART, P2RY8, PCNX3, OPRM1, CLIC4, BEAN1, UFSP1, ZDHHC7, CRYZ, CCDC33, HM13, TRPA1, PPP4C, PAFAH1B1, MIGA1, TPM1, PPP4R4,
TXNDC16, POMK, GMPS, RNF215, BAHD1, RPL23A, FH, RNF7, MARCKS, RAB43, SLC23A2, GAB1, FOXH1, UPF3B, TOMM70, EGR3, SLC41A1, MYCL, SVBP, OLA1, MRPS9, AKT1, ARL2, FLRT3, HDAC3,
LARP4B, TTPAL, MCFD2, GSTA4, LSM4, SYP, TBCD, C11orf97, FGF9, PPP1R16A, TMEM131, STIMATE-MUSTN1, SLAIN2, ZNF491, PSTK, AP2B1, TRPC7, METTL22, MRC2, CFI, TEP1, PPP4R3B, ATAD2, SEPTIN6, RBL1,
GFI1B, CST9, THOP1, GLRX5, KDM2A, FXYD5, SMAD2, MTIF2, ACSL5, UQCC6, GTF2A2, LRRC49, RBM15, BRIX1, SUPT20H, CIAPIN1, HYAL1, CSTF2, PGBD5, ZNF862, PFN1, ANGPTL8, EGLN1, RPS19, RPL5,
DDX46, ABCC6, FAM227B, TMEM182, PRR19, PRDM11, APBB2, NDFIP2, WDR82, GALC, NFATC3, STRN4, PNKD, SRFBP1, POLD4, PCNX4, KLHDC2, CLK3, PARP1, KRABD4, BET1L, RBMX2, FAM174C, TRIM39, FTCDNL1,
STX16, LPIN1, GLCE, RING1, PKD1L2, NDC80, DDR1, FAM110C, TEAD1, RABGGTB, TMEM156, ANKRD34A, LRRC42, OPN5, TRMT1, MAF, NPPB, VRK3, TESK1, TXNL1, TIGD7, ARID1A, VDAC3, CDKN2A, HOXA3,
NISCH, INSM2, MAP3K20, STN1, PARVA, ZNF615, DDX47, LIN54, FBXO44, KNDC1, GAD1, ANKRD52, USP4, RNGTT, STAU1, NOCT, CEP41, RNF181, TNFSF18, RRP9, PGRMC1, NPW, IREB2, TRAM1, TMEM214,
TROAP, FAM89A, ABCD2, ZMYM2, GNAQ, ABCC10, PLEKHF1, PREP, MINDY1, CREB3, FHAD1, VPS35L, ANPEP, VGLL3, RNF126, CREB3L2, OOEP, MAP3K11, PPP2R5C, RNF135, SRI, DYRK3, PRKRIP1, IL22RA1, C1orf56,
SFPQ, ZNF106, SDC3, HTATIP2, KATNA1, RPL7A, CHORDC1, JADE3, TPH2, ZMYND12, CCR10, NOXA1, KDM4B, NOL8, DOCK6, RAD51D, MLLT3, ATG2A, IGF2BP1, CCNG1, SMC2, ANXA6, MVK, SPG7, PANK4,
RBBP8NL, IER2, FBXW4, DPCD, NBPF11, TNK1, SNRPA, NBAS, BCL3, B3GLCT, TPM2, ZNF575, AFDN, RTN3, TRIM69, PRDX4, GTSF1L, MAPK8IP1, DERPC, DDX55, TMEM14A, PIAS4, ADRM1, BCL6, GCDH,
COL27A1, RBM12, RNASEH2A, WDCP, TMEM230, C1QL1, ACBD4, SLC31A2, CISH, DDX21, CASP4, MXD4, TMEM42, TTC12, PIAS3, HDX, SMIM29, JMJD1C, MAGEH1, PTAFR, PIP4K2A, PIGP, KCTD3, SCFD2, RASL11B,
ESS2, TFAM, CENPE, TSPAN2, OPHN1, NDNF, RUSC1, CCDC124, EIF3I, POFUT2, C11orf24, SESN3, CD300H, PABPN1, SLC2A4RG, MBTPS1, OVOL2, DIS3L, RAI14, TAF5, ZNF20, ZNF524, TMEM140, ATRN, DNAAF11,
ENOPH1, STIM1, PCBP1, MRPS18A, AP3M2, IRAK1BP1, TPP2, TMTC3, TEAD3, ADAM15, IP6K1, INKA1, PRDX5, TEX54, ZBBX, DUSP4, ZC2HC1A, PPP1R9B, PTPRG, ZNF345, PDZD11, SGO2, GCLM, ANAPC5, POU3F1,
TEFM, CNOT6L, ARMC5, GAL3ST2, COA3, C5orf15, CIBAR1, IQANK1, PCSK5, SEPTIN5, BEND6, CCT2, TMEM105, MMACHC, SLC52A2, INSIG2, EOGT, RSU1, E2F2, ZSCAN2, EWSR1, DPH2, APBB3, ARGLU1, NEIL1,
PHETA1, ERLIN2, GINM1, KLHDC3, COPZ2, PLSCR4, ZNF274, TRNT1, FMO4, TRMT112, SRP68, INSIG1, VAPA, FIMP1, RUFY4, ZFP64, CDC42BPA, SHCBP1, YIPF1, NAA20, CCNQ, HLTF, GPN2, CLSTN3, CHMP4C,
SSR1, ENPP4, LYPD5, PHLDB1, SNAI1, XRCC2, DDX49, CLK4, TCP1, RNF216, ANKRD33B, ORC4, CARD9, FBXO42, KIDINS220, SRSF7, FRS2, DNAJB4, NUCKS1, ZNF878, FAM120C, ATRX, MICOS10-NBL1, PHF1, EDC3,
TPGS1, ABCD4, KLHL7, MED8, GNMT, JMJD6, CDCA4, IGSF9B, CAB39, ADCK5, ZNF606, SIRT3, TOMM20, ANXA11, EHD3, FUBP3, ZSCAN30, ZFP90, PCK2, AGPAT4, PTBP3, AKT2, THTPA, LIMS2, PMEL,
RELA, CENPL, HBS1L, CFAP52, TENM3, IFFO2, IQGAP2, LRRK1, MAP4K4, NFKBIA, PPP1R7, DNAJA4, TMCC3, UBR4, POLRMT, TBK1, GALNT5, ZNF71, EFCAB5, EPAS1, BRMS1L, HAX1, DHRS2, SLC22A31, MAGEF1,
CLDN7, SEC63, PGS1, IFT54, IGFBP4, SEPTIN9, PAQR4, RO60, NSMCE3, OGT, KLF11, TRERF1, CDIP1, ATRNL1, ARHGEF1, PIP4K2C, POR, ABCA4, SLC39A1, ZBED3, RGL2, F2, FYN, PKIA, HYCC2,
OSGEP, CCDC13, MGRN1, APIP, ATP5MC2, MC5R, MLPH, PRMT3, INTS6L, BLOC1S5-TXNDC5, PSEN2, ABHD15, ARHGEF3, TINAGL1, APOB, UCKL1, STARD13, PORCN, MBOAT2, ZBTB37, MEMO1, SS18, RBM27, TMEM237, SPACA5,
MSL3, ZNF433, ELP5, PRKCSH, NDUFS7, TSC22D4, ZSCAN16, FBXL17, DPP9, NEURL2, ATP6AP2, MAP7D3, APRT, LAMC2, SREBF1, TP53BP2, WDR41, ZNF789, TACSTD2, SRPK1, MT1A, PICALM, ADRA1D, ZFAND4, STK32C,
DDX19B, CCDC127, ANGPTL4, GLYCTK, PLD6, PANK2, TMPRSS4, SCLT1, PHF12, ZFP82, PRRG2, CCDC90B, NUDT22, BCL6B, CAP2, MAD2L2, UNG, FGL1, MED29, GRB7, PCOLCE, TFB2M, PGAP3, RIPK2, PEX19,
MALL, CELF5, NES, PYROXD1, DCTN1, MERTK, SETX, METTL8, XKRX, ANGEL1, ZMYND19, CCAR1, NEK8, PSMD12, AKAP8L, MMGT1, CINP, ADO, TMA16, CELF1, INO80D, VRK2, GLCCI1, STK16, LRRC8B,
TIMM50, CTSV, C9orf43, AREL1, ERCC1, TMED8, DSG3, CDK17, RRM1, DMC1, TMX4, FUNDC1, C19orf47, PPFIBP2, QPCTL, BLOC1S4, SAP18, METTL1, CATSPERE, ALKBH6, CCDC9B, MRPL17, GRPEL1, ARRB2, CALR,
JAK3, HHEX, LRRC46, KIAA0753, H2AC4, BRK1, PSMB9, POLG, STK31, ZNF266, MTHFD1L, USP30, RNF103, STARD6, C16orf95, RIPOR1, TMEM50B, SULF2, CHIT1, ZNF354B, LRPPRC, UBE2S, ZMYM6, ULBP2, POLD3,
FAM3C, MAPK7, COL17A1, PHF6, PKP3, SFXN4, DNASE1, BLOC1S5, CPQ, TP53BP1, CBLN3, REPS2, VPS26A, ZNF836, GLIPR1L1, SGPP2, MBD4, YWHAG, FAM32A, REEP3, MRPS28, KCNK5, RNF43, ZNF268, PDPR,
CYP11A1, NIPA1, SLC4A7, MAN1A2, XPNPEP1, KPNA4, PACSIN3, RBM24, NHSL3, ZHX1-C8orf76, EID1, TRIM3, HACL1, ZNF417, CCDC157, BCL9L, TMEM131L, BMAL1, NALF2, AUTS2, IPO11, ESYT3, ZNF350, PLK2, SHC1,
CADPS, KCND2, SOX7, PHKG2, DNLZ, KDM6A, ATP6AP1L, EDEM3, EIF4A3, MCMDC2, BBX, PATZ1, MIER2, PTPRM, MORN4, H2BC4, ZBTB22, SLC71A1, GRK2, CD320, UPF3A, MCC, NDST3, BAZ2A, H2BC12,
SMG5, MON1B, PPP1CB, SREK1, NT5C2, FAAP24, POLD2, CCNT2, TOP1, CCDC85C, SETD2, SEMA6A, ZNF791, ANKRD9, PLA2G4F, MTOR, GNG5, LARP7, THAP3, MCM6, RNF20, BBS9, SLC12A9, CXADR, FOXP4,
GRB14, SDHAF4, STX12, GRK5, NNMT, DHX35, MYL5, EFEMP2, TRAPPC1, FPGT, SPATA2L, HECTD2, TAB3, HPGD, HIP1, RBSN, RPS6KC1, PLXNA3, TCTN2, AHSA1, STING1, ADGRG1, SGO1, DCTN5, NOL3,
TRIR, PTTG1, TMEM179B, UBE2N, PRRC1, YRDC, GATAD1, WWP1, RALGPS2, ZNF653, UACA, LRRC8E, SPPL2B, SLC37A2, MRPL55, GPRIN1, HSP90AA1, SLX4, CPSF7, STK36, TBR1, ARID5A, BABAM1, MOB1B, UBE2K,
PPP2CB, SLFN5, GPS1, MAP1B, DARS2, CHRM4, ARNT, KANSL2, CC2D1A, EFNB1, MARCHF10, RNASE2, ARHGEF4, SLC4A11, METTL2A, ASCL5, GOSR2, DIS3, STARD3NL, FNTA, CDK4, YTHDC1, MEF2A, DLL1, TFPI2,
GGPS1, DKFZp434P228, FSCN1, MDM4, CHST15, SPINT2, APOBEC3C, SLC2A8, HACE1, ZNF202, LTBR, STAT3, TM2D2, BAP1, C6orf62, RBAK-RBAKDN, SBF1, CCDC30, TOE1, FAM3A, SCYL2, TMF1, PIGH, RPL8, HTR1A,
ZNF518A, PKD1, TOR2A, PFKL, SHKBP1, ATP6V0B, DALRD3, MPC2, TST, TBX2, TF, SCARB2, RPL27A, NFKBIL1, GET4, NUTM1, PCLAF, NUP42, TAX1BP1, RBMX, SEZ6L2, SAXO1, COPS3, ETV4, FOXA3,
SLC25A24, TMSB15B, PCDHGA12, KRT8, KRT80, PLA2G4A, PHF20, TATDN2, ZNF616, FMNL2, ITIH1, BTBD2, HIGD2B, AGAP1, FBXO41, DBT, HP, ATP23, SAFB2, GORASP2, NHERF1, DHRS7, AFG3L2, CTNND1, VTI1B,
OCIAD2, ISY1, CHTF8, SUZ12, ATXN10, SCYL3, KYAT3, C2CD4D, PLCXD2, POTEF, SMURF2, CTTN, HOGA1, NUMB, NOB1, ATP6V1C1, PTGER1, GLRX2, CDK11B, TMEM250, HEXIM2, DCHS2, PXYLP1, MEGF9, RPS27A,
WDR44, FZD1, IL12A, EVI5L, TMEM212, CHD8, ALOXE3, NLE1, GNL1, DRC9, DHRS3, ACSM1, DAND5, HSPA4, PLAAT5, DYRK2, ATF6, EPN2, EEFSEC, CARF, GPHN, PM20D1, RMND5B, MAML2, GLUD1,
NDUFS5, DDIT3, DDX42, COX5A, TOX3, G0S2, MEAF6, ZNF222, PFKFB3, PRKCI, BUD13, FADS1, BHLHE40, LAMP1, LARP4, HNRNPH2, COG4, SLC27A4, ZNF765, ATMIN, ATAT1, VWC2L, SPPL2A, CFAP44, KHDC1,
ZZEF1, WDR3, KIFC3, IGFL4, NDUFS4, BBS4, CFAP36, MZB1, FGF18, GSDMA, HERC4, RALY, VPS13A, SEC13, CCNT1, SLC30A7, JTB, MAJIN, CARD6, TMC4, RASA2, NECTIN4, SMG6, BBS2, PRR36,
TM9SF1, RDH13, HMGB1, DORIP1, UNKL, TBC1D19, NDUFS2, RPH3AL, TTC32, ERG, WARS1, TMPRSS9, GALNT4, HOXA5, WDR55, UBE3C, ZSWIM9, ARHGAP22, NUDT12, FOXQ1, UBE2Q1, RUNDC1, LYPLA1, NSUN3, NCAPG2,
ZFAND2B, WDR25, USF3, HELB, KIAA1143, FA2H, BLMH, RHOT2, VPS16, GPS2, NOP2, ADGRG3, CHURC1-FNTB, COPS4, GVQW3, DNMT1, NMRK1, PPP1R13B, CLINT1, CCP110, PFN3, SPIN4, LRTOMT, ESCO1, RNF146,
PRR11, DACT2, SLAIN1, PUDP, PDGFRA, NEK2, CORO1A, ODR4, TSNARE1, GLS, NKX2-1, KRT10-AS1, CENPK, TRIM23, PABIR1, SRSF5, MARK2, ZBTB40, PON2, BTN3A2, RBM42, CRLF2, MEGF6, DAO, ITGA6,
SNRPB, CDK19, IL1R1, SP5, H2AC21, MTFP1, HYCC1, EIF4B, THAP12, MAP3K13, ZNF335, YEATS4, CTSH, ERI1, LRIG1, CDHR2, P3H4, PGP, PRMT1, CDC25B, HNRNPA3, TTC8, CDC37L1, DYNC2I2, ZNF69,
MITD1, HHATL, RNF213, CTTNBP2NL, GLP1R, ZNF474, RASSF10, LYSMD4, SP110, DDX6, ALYREF, URM1, MTG2, KRT86, RRAS, NRDE2, CACNG2, EIF3A, STXBP5L, TLK2, AEBP2, GAL3ST4, CIDEC, FLI1, RAD23A,
UMPS, SPIDR, ASAP2, NSUN5, RASGRP3, ABHD5, TMEM51, LYZL1, TOLLIP, RINT1, UFM1, ATP6V1B2, SPCS3, OTOP2, CLN6, GLTP, MRPL33, CLDN1, DAZAP2, NBPF3, CNBP, NOL12, UCP1, RPF2, TRIM41,
CHFR, PLD1, RAB14, DRG1, CDKN1A, TBC1D12, POP1, ZMYM4, GPR157, PARP14, MMP12, CDKL1, LETM1, DSCC1, PRDX6, CLK1, SRRM5, CD8A, INTS12, PYGB, COMT, TMEM238, NUDT4B, TBC1D24, DCP2,
RAB3C, GLB1, CENPS, NUDT14, DNAL4, FAIM, TM7SF3, NAA16, RSPH14, UBQLN4, LY6K, TRPV3, ZNF775, SUPT16H, UBE2B, BARHL1, CUEDC2, HPS5, PDHB, BZW2, SAMD9L, SEH1L, HDDC3, VSIG10, SLC16A1,
CDH6, MRPS27, ZNF844, UQCR11, SEC24B, NEDD8-MDP1, C11orf65, BMP1, PPARA, HSP90B1, ZNF692, CFAP53, ZBTB21, AZI2, NSDHL, ITPRIP, TRAJ7, SIRT2, PDCD6, DNAJA2, CARINH, FOXA2, GRM3, NUP188, SLC9A5,
SLC25A28, ZNF521, PEX3, ARL15, HPN, ARVCF, THBS3, FBXO15, SYVN1, ZRANB3, NDUFB7, PTPN18, ZBTB18, AP3B1, SLC39A8, PYROXD2, SLC25A39, PTPN1, FAM86B1, PAIP1, STPG1, CGB3, MSTO1, PPP1R2, ZNF624,
ERH, PSME4, FIRRM, SLC52A3, PPP2R2D, TMED9, NR1H4, JMJD4, ANKLE2, MAP3K12, IGF2, EAF2, NUDT6, NT5C3B, AKAP1, AFAP1L2, GJC3, TLE5, RRS1, MYOT, COMMD2, RSRP1, SLC60A1, SMYD4, CLDN6,
HAUS6, PIK3R1, BCL7C, DYNLT2B, SDF2, C8orf58, HSD17B8, CCDC40, SLC15A3, ZNF91, PNO1, NUBP1, GCKR, EFR3B, RNF6, DPM1, CDKN1B, TTLL6, LRRC8C, CXXC5, EEF1D, SLC6A14, RTL10, SLC75A1, SNTG1,
S100A5, SMPDL3B, SYT13, PRSS27, PPIF, CORO2B, ANAPC1, FTSJ1, SEZ6, RFXANK, CYREN, UNC13B, ADAM8, KCTD19, PAWR, SIN3A, CCDC85B, TXNDC5, SARDH, CLDND2, PIN4, ISL2, PRKCG, HTATSF1, PES1,
DZIP1, CCDC28A-AS1, FBXL19, KHNYN, ZBTB25, SNCG, ATP5PD, GSPT1, GIT1, CYB561, ALPK1, HLA-C, CCDC43, STAMBP, ZNF146, TOB2, FAM120AOS, CNTNAP1, IAH1, TRAJ6, PAN3, FRMD4B, PLAAT4, RAB19, RABGEF1,
RAB3IP, RC3H1, SMARCD2, USP34, ABHD12, ZNF576, ZC3H10, VRK1, C2orf72, KATNB1, MXRA7, HACD3, PJA2, IKZF3, PCDHB2, VAMP3, CRELD2, RND3, SH3BP4, GPSM3, IL21R, ZNF540, SOCS2, STK39, FGF2,
CHCHD3, SUCLG1, LZTFL1, BRD2, AGAP3, HYKK, AOPEP, RBM10, TMEM171, DTD2, OXLD1, TRIM32, ARF1, MRPL51, HMGN3, DSCAML1, PA2G4, MAGED2, ZNF136, SLC6A4, SLC68A1, NANP, ARHGAP31, LARGE1, BRCC3,
NDUFB10, TPD52, C3orf18, GGCT, CCDC28A, CD2AP, CACTIN, ERGIC1, FGFR1OP2, ZNF207, CCND1, E2F6, WDR74, DPF1, CCL26, C1QC, OSR2, DHODH, BANP, DDAH2, ARHGAP24, EXOSC3, CCNH, SHROOM1, ACAA1,
IL18, QRFPR, ERMP1, EEF1AKMT4-ECE2, HPS4, ERLN, PHRF1, PIK3CA, FOS, RUNDC3A, CCZ1, MTX1, TMEM256, CARS1, LIN37, FHIP2A, CCDC150, NR3C1, PIM1, FAM111A, DTX3, DBF4, SPTLC2, CUL2, MED12L,
FAM13B, IL15RA, PPCS, POLK, SUMO1, LCN2, MIF4GD, TENT5B, ENOSF1, DNAL1, TIMM8A, CXorf38, TSHZ1, RAB22A, MOGS, EPM2A, CYP4B1, NUSAP1, ACY3, RAB3IL1, NIP7, ITFG2, HAS2, MTRF1, BST2,
PRKDC, NUP62CL, GREM2, COX17, UBE2E1, DLG2, ARHGDIB, OSER1, FFAR4, TRMT61A, IL18R1, RNF186, GFM1, RNF13, ZBTB10, PRKN, CENPN, MSH6, ARMC9, POT1, PIDD1, DDX52, MED14, ERCC3, SAT2,
EFNA1, MAP1S, ANKRD20A4P, ZFP2, LUC7L, LIAT1, ARL6, EPS8, HSPA6, UBA2, FAM219A, VPS9D1, MEIOB, DCAKD, KDM5C, FBXO47, PCCB, NATD1, TDP1, THAP4, C11orf68, ANKRD27, GSDMC, PIWIL4, MKRN1,
PPP2R5A, CCDC136, ATCAY, SNX5, DUSP21, DKC1, DNAJC7, PTCH2, NR1H3, MBD1, ARHGAP1, SLC67A1, ACTA2, MRPL45, ELK1, SRSF6, SMARCAL1, ERF, ZNF57, SREK1IP1, PTPA, SFSWAP, LYRM7, SPPL3, BTC,
PEX12, LIPE, LMF1, PCDH9, TWSG1, KCNJ10, KMT2D, GADD45B, ANKMY2, LSM7, KCNN4, ZNF426, NANS, ALDH18A1, FXR2, GNB1L, MAFB, ZDHHC12, ZNF17, AKAIN1, RANBP1, IL11RA, ACTL7B, ARHGEF26, CENPU,
SUDS3, PMS1, PDCD11, GTF2E2, HMGXB3, GPR156, ZNF283, C9orf85, ZFAT, FBXO43, NAALADL1, NECTIN1, PPM1D, ADGRB3, ZMPSTE24, RBL2, TP53INP2, RBM33, EXO5, AMACR, HSF4, VASH2, MEF2D, S100A16, C12orf43,
IFT43, SMIM7, LRRC61, RAB3GAP2, TSNAX-DISC1, ERVK3-1, SF3B1, ZNF275, POC1A, ARPC5L, GGA1, MSH2, SMCO4, STKLD1, PNMA2, KIAA1958, ANGEL2, VPS33A, RPL27, MAST3, RDH10, SLFN13, TRMO, CEP135, DYNLL1,
TNNI3, H6PD, PML, ATP6V0A2, SNRNP35, MYD88, CEP131, SLC30A2, LY6D, PON3, MT-ATP6, LMAN1, CCN2, JAG1, LRRC23, ZSWIM4, CLEC4E, CCDC125, OBSL1, TSEN2, SERPIND1, ZNF24, RNF24, HOXD12, ATP5F1C,
METTL13, RCAN3, KLHDC1, OAT, ZNF688, ZFTRAF1, RAP1GAP, CYP1A1, SLC12A8, PIGX, CCN3, CDT1, ANKRD53, SHISA2, ARHGEF6, EIF5, TBC1D13, LMTK3, PRKCH, MT-ND1, GTSE1, ZC3H6, PRDX2, LRP1, ARIH2OS,
DZANK1, DNAI4, EEF2KMT, CDC42BPG, EPRS1, PYM1, LAMC1, CXCR4, ACD, DNM2, TAFAZZIN, FBXO9, DRD3, PRELID2, PI3, PHF23, GFM2, GSDME, DHX9, CHCHD5, POLR2M, TAF10, GBX2, ESR2, BMPER,
FRMD8, PTPN13, PRKCE, PMS2, NEDD9, HSD17B10, MGAT5B, ZNF557, COP1, GPR141, CDC40, DDI2, CD47, KBTBD2, RRAGB, CDC16, UGT2A3, SLC38A12, PLEKHA1, CCDC57, TOMM40L, RNF123, TMEM200A, ABHD8, KLK10,
USP6NL, BOD1, CCDC186, PARK7, RNMT, ARHGEF16, SEC23B, CCDC63, FARS2, CEP170B, AKT1S1, SMIM5, MAT2A, MAD2L1BP, AGO2, SDK1, MB21D2, PIP5K1A, NRP1, ZNF526, CD68, ZCCHC2, EN2, SNW1, STEAP2,
NDST2, SMG9, SMAD6, CYB561D2, SH3GLB2, BBLN, SPON2, CNTD1, STXBP1, PDCD7, TRIO, INCENP, STAG1, RAB6A, ZFP30, EIF5A2, MAPKAPK3, ABLIM2, FRS3, ERN2, CCDC88A, MID1, NKIRAS2, NIPAL3, FUS,
PHKA1, VPS28, SCRN2, GBP1, CPT2, NUDT16L1, ROGDI, PHAF1, KIF3B, FKBP4, EXTL3, NPAT, TLDC2, GCLC, CLPX, MAPK9, BOD1L1, JDP2, PLEKHH3, CCT7, ZNF517, MTMR1, MELK, TSR3, KRT5,
SPINT1, ZGRF1, MRPL27, OSBPL3, UTP15, HABP4, RFNG, ABL1, EPHB1, CSTPP1, TMEM87A, CABCOCO1, ASB9, ADAMTS15, KLB, SERPINA11, COL9A3, EHD2, GSS, ZNF649, IRAK3, SNRPB2, SNAPC2, DDX27, FOXD1,
BBS10, KIFBP, MRFAP1, GPATCH2L, SLC16A10, ZNF211, TFRC, NAGLU, SDHA, GBA2, LAMA4, KCTD11, GDF7, PSMA1, TSFM, SERF2, IL12RB1, SERINC1, ABT1, SLC43A1, RNF8, PDLIM4, PHF2, RIPPLY3, IKZF5,
ZNF574, MRPL44, SRP19, IFNGR1, SYTL5, SHLD2, CLCN2, NME9, RNF41, ASB6, CTNNA1, ZNF14, PIH1D1, MARCHF7, AP1M2, WDFY1, NDUFA1, TTC21A, BCL7B, THADA, SLC35D2, GSKIP, S100A10, NEBL, GRM1,
CUL5, CPA4, HOMEZ, ATP5MF-PTCD1, CSNK1E, MIGA2, PPP1R18, CERS6, ANKS6, RAB11FIP5, DDX50, THBS1, SLC38A3, RBM39, ZBTB7B, BARX2, MCM9, CERK, HSPE1-MOB4, SUFU, LCOR, LYRM9, GPBP1L1, TRIM45, DCAF5,
PHTF2, SLC35D1, ADAMTSL4, GRHPR, POLR2C, CHD9, MEFV, BUB1B, OR10H1, NKX6-1, PSMD6, ADCK1, PPM1L, DVL3, HSF1, ZSWIM7, RPS8, PRP4K, ALG1, FAM86C1P, AKAP17A, AP3M1, AP5S1, ARL17A, CLUH,
JAM2, PPP1R3F, CD24, ETFB, ZNF628, CENPS-CORT, MKLN1, USP1, LHFPL2, QTRT1, ATP6V1G2-DDX39B, MRPL4, CALB2, PLA2G4C, ANKRA2, AK7, SDR9C7, NCAPH, PANK3, FRG1, RASAL1, CPEB2, NPM3, EIF2B2, FNDC3B,
KLHDC7A, PRR12, RPIA, STYK1, PSMB3, POLR3D, ANO7, LGI4, RXFP4, SPTAN1, ACVR1, GMPPA, LEO1, CFAP96, CSMD3, TMEM216, TMEM229B, SLC25A44, IST1, TGDS, RNF10, NDUFAF3, MASP1, ODC1, SNX10,
BNIP1, SLC25A37, MTERF4, PEX2, TBC1D8B, FMO5, ZNF267, CBX2, UNC79, CACNA1D, URGCP, CCNB1IP1, CNBD2, NIPAL1, UTRN, ACBD7, SMPD3, ADGRF1, SDR39U1, AP1S1, DUSP18, EPS8L1, BRF2, WDR77, SYCE3,
PDLIM3, NFKBIZ, MISP3, DENND4C, BTBD3, ZNF16, SCAPER, CIAO3, OLFML2A, SH3BP2, ITGB5, PRTFDC1, CALU, OSGIN2, IRX5, NPRL2, CEP152, IDI2, INAFM1, OSBPL9, GYG2, GLT8D2, ZNF552, PLK3, PADI3,
ITSN1, TMEM64, CCNB1, NUP58, PAPSS1, BNIP3L, DDO, FCHO1, PRMT6, FOXN3, RPS18, NEDD4L, SYPL1, BTF3, ANKUB1, EXOC7, GPBP1, MICALL2, ORAI2, RNASE11, TMED7, SLC25A16, DMKN, ERV3-1, CHKB-CPT1B,
ZNG1C, DIAPH3, CDC42, MYG1, BMPR2, F7, HIPK3, RAD9B, PTRHD1, FTCD, CLYBL, SLC35E2B, NCOA2, FNBP1, ZFP3, C17orf75, TMX2, LPCAT1, AKR1B1, TAPT1, ARHGAP11A, SFRP4, BRAP, RAD54L, DNAH10,
HGFAC, C1RL, ACTR3B, SCO2, COA5, NPDC1, ARPC2, TIPIN, AHNAK2, L3MBTL1, TAP2, PBX1, ERC1, KIF9, VCP, BRWD1, SLC25A1, BBS5, HMOX1, QRICH1, GTF2B, PEAK1, ZFHX3, RTN4, MAP9,
COQ10A, FBLIM1, SPC24, RHCE, PSMG4, C2CD2L, ZNF398, C9orf78, SLBP, PPM1H, STK38, TAF13, SH3YL1, WDR46, ACYP1, SLC39A4, ZNF525, CYP4F11, HSD3B7, ANKRD23, CRLF3, IDH1, POMT2, PIK3R4, MED31,
MMP11, CCDC22, GIN1, POM121C, BACE2, KLF7, AJUBA, ZNF23, CCNYL1, RALA, FARP2, EIF3B, SERINC3, HYI, FSTL5, RMI2, PALB2, CHAT, PTAR1, WBP1L, CHMP4B, G6PC3, TMEM151A, OLFM2, AP2A2,
TMED6, IGFBP6, HSD11B1L, AGAP2, UBA3, OSBPL10, ANKH, GCC1, ESRP2, GLB1L, MAP1LC3A, ZNHIT6, FAM184A, SNX25, SPAG4, PPIE, ATP6V1E2, MARCHF2, VASH1, MGAT3, EHMT1, WDR70, SACM1L, TMEM208, FAM120B,
RAD17, MANSC1, ELP2, TBP, DYNC1I1, DNAJC3, BCAP29, SLC36A1, SPTBN5, ROCK1, FIGN, DMRTA1, HIRIP3, SLC24A1, KMT5C, RPS4X, B2M, PSIP1, VWA8, C10orf67, PITX1, SEC62, XRCC3, COPG2, TRAK1,
PGM3, MTRF1L, TDRKH, SLC71A3P, COMMD10, SHPK, ZNF551, TK1, STK4, CLCN4, TADA1, THSD7A, SP100, LRRC41, MSRB2, SASH1, F5, AGO1, CDH23, ZNF292, WDR45, PIGT, RPL34, SNX9, SDCCAG8,
AQP3, SYT8, SUN1, GAPVD1, PURG, AZGP1, GALNT9, PRDM16, BAMBI, FSD1L, UBA1, NGEF, AK9, MTMR10, ZFAND3, PRIMPOL, SLC36A4, ENY2, KLHL9, CABYR, UNC13A, PCNT, LPAR1, ZNF614, CCBE1
